Organism: Bos taurus
Source: Gene Ontology annotations
Aspect: biological process
Evidence codes: ISS sequence or structural similarity

Genes annotated directly (2):
- NHERF1 (NHERF family PDZ scaffold protein 1): involved in, ISS
- SMG8 (SMG8 nonsense mediated mRNA decay factor): involved in, ISS

Further genes annotated to more specific terms (29):
ADCYAP1 ADIPOQ AIDA CDK12 CHP1 CIB1 DNAJA1 ETAA1 FABP4 FGF1 GSKIP HMGA2 ITGB1BP1 LEP MAP3K7 MRNIP MST1 MT3 PPIA RAP1A RAP2C RAPGEF2 RHOA SOCS4 SOCS5
STK38 STRADA TRIB2 ZGPAT

GO term: regulation of protein kinase activity
Any process that modulates the frequency, rate or extent of protein kinase activity.
Identifier: GO:0045859
Parent terms: is a regulation of protein phosphorylation; is a regulation of kinase activity
Child terms with annotated genes: negative regulation of protein kinase activity (12); positive regulation of protein kinase activity (15); regulation of protein tyrosine kinase activity (4); regulation of protein serine/threonine kinase activity (13)
